Antley Bixler syndrome
Homo sapiens, Enrichr library Rare Diseases AutoRIF Gene Lists

Set type: genes associated with a disease
Resource: https://amp.pharm.mssm.edu/geneshot/

Genes (49):
- ADA (adenosine deaminase)
- B3GAT3 (beta-1,3-glucuronyltransferase 3)
- CYP11A1 (cytochrome P450 family 11 subfamily A member 1)
- CYP11B1 (cytochrome P450 family 11 subfamily B member 1)
- CYP17A1 (cytochrome P450 family 17 subfamily A member 1)
- CYP19A1 (cytochrome P450 family 19 subfamily A member 1)
- CYP1A2 (cytochrome P450 family 1 subfamily A member 2)
- CYP21A2 (cytochrome P450 family 21 subfamily A member 2)
- CYP26A1 (cytochrome P450 family 26 subfamily A member 1)
- CYP26B1 (cytochrome P450 family 26 subfamily B member 1)
- CYP27A1 (cytochrome P450 family 27 subfamily A member 1)
- CYP2C19 (cytochrome P450 family 2 subfamily C member 19)
- CYP2C9 (cytochrome P450 family 2 subfamily C member 9)
- CYP2D6 (cytochrome P450 family 2 subfamily D member 6 (gene/pseudogene))
- CYP39A1 (cytochrome P450 family 39 subfamily A member 1)
- CYP3A4 (cytochrome P450 family 3 subfamily A member 4)
- CYP3A5 (cytochrome P450 family 3 subfamily A member 5)
- CYP46A1 (cytochrome P450 family 46 subfamily A member 1)
- CYP51A1 (cytochrome P450 family 51 subfamily A member 1)
- CYP7A1 (cytochrome P450 family 7 subfamily A member 1)
- CYP7B1 (cytochrome P450 family 7 subfamily B member 1)
- CYP8B1 (cytochrome P450 family 8 subfamily B member 1)
- DHCR24 (24-dehydrocholesterol reductase)
- DHCR7 (7-dehydrocholesterol reductase)
- EBP (EBP cholestenol delta-isomerase)
- EFNB1 (ephrin B1)
- FDFT1 (farnesyl-diphosphate farnesyltransferase 1)
- FGF2 (fibroblast growth factor 2)
- FGFR1 (fibroblast growth factor receptor 1)
- FGFR2 (fibroblast growth factor receptor 2)
- FGFR3 (fibroblast growth factor receptor 3)
- FGFRL1 (fibroblast growth factor receptor like 1)
- HMGCR (3-hydroxy-3-methylglutaryl-CoA reductase)
- INA (internexin neuronal intermediate filament protein alpha)
- LOX (lysyl oxidase)
- MARS1 (methionyl-tRNA synthetase 1)
- MVK (mevalonate kinase)
- NSDHL (NAD(P) dependent 3-beta-hydroxysteroid dehydrogenase NSDHL)
- POMC (proopiomelanocortin)
- POR (cytochrome p450 oxidoreductase)
- SHH (sonic hedgehog signaling molecule)
- SMAD3 (SMAD family member 3)
- SMAD4 (SMAD family member 4)
- SP1 (Sp1 transcription factor)
- STAR (steroidogenic acute regulatory protein)
- TBX18 (T-box transcription factor 18)
- TFAP2A (transcription factor AP-2 alpha)
- TFAP2C (transcription factor AP-2 gamma)
- TWIST1 (twist family bHLH transcription factor 1)
